# anatomical structure morphogenesis

Organism: Homo sapiens
Source: Harmonizome dataset GO Biological Process Annotations 2015
Set type: biological process

The process in which anatomical structures are generated and organized. Morphogenesis pertains to the creation of form. (Gene Ontology, GO_0009653)

Genes (1307):
HOXB8, GCNT4, RADIL, PTK2, EDAR, KRT6A, CRKL, CA2, LAMB1, DYNC2H1, NTN1, ETV2, FERMT2, CFC1, E2F4, MMP13, CELSR1, SMARCA4, MSX1, BPNT2, SBNO2, HOXB7, SLC9A6, TBCE, MRTFB,
ARHGEF15, SS18, KLK8, OTX1, SRGAP2, PICALM, HOXC10, CPM, UGT8, FGF16, VAX2, NEDD4, HRAS, TBC1D32, RP2, SHROOM1, TBX1, CTNNBIP1, VSIG1, COL3A1, TBX3, GSK3A, ITGA4, HIRA, MEF2C,
LRP1, PTPN14, CER1, MMP14, RILPL1, BMPR2, MED1, CRIPTO, LTF, NLRP5, NFATC4, CTHRC1, ACP5, SFTPB, SP3, MAP2, ASPH, PHB2, CFC1B, SLC34A1, COL8A1, CCN1, BSG, AQP1, MEN1,
AMELX, ARHGAP12, IFT54, MTSS1, SP8, IQUB, LRP6, AMBN, DLD, RTN4R, FOXJ3, SIAH1, RPS6, NOTCH2, POPDC1, SOX11, DKKL1, AKIP1, KIF3A, MAP1S, HOXB5, FOXD4L1, HESX1, GJB5, ASXL2,
FGF2, HOXB4, BBS4, PRRX1, CDX2, ETV4, DLX6, PTPRZ1, MAS1, FZD3, RASA1, TRIM28, FOXF1, PACSIN1, ZNF335, LRP4, RHOJ, MFF, HIPK2, TGM2, HOXA3, OLFM1, SCX, CRYGB, SETDB2,
DVL3, CTTN, HMGN1, DLG3, HOXA1, TLE3, FOXD4L4, SFRP5, HES3, PAX5, CUL7, MRPL40, CDSN, MYF6, CLU, EOMES, IFT52, FOXN4, PAPPA2, LTBP3, ITGA2, SFRP1, HTR2B, PCSK5, EXT1,
S100A6, MATN1, ALX3, ABR, HAND2, ATXN2, MYO15A, IFT80, DLX2, ELN, PRDM8, ITGA8, PSEN1, AFF3, TET2, WNT8B, PBX1, YY1, FOXD2, PITX3, INSIG2, ITGB4, PAX2, FOXI2, NPY5R,
HYAL2, SRF, NCOA1, CITED1, NOX4, RRAS, GAK, EYA1, CECR2, NODAL, TFCP2L1, FOXL1, SEPTIN7, ITGB1, NSD1, COMP, HOXC4, VEGFA, HHIP, KRT27, TACSTD2, NKX2-8, NPHP3, RAB25, CCDC66,
PLPP3, GDF2, GPM6A, GNA13, DNAAF19, WNT16, PITX2, NFIB, PARD6B, SNX1, ENAM, LMBR1, TRIM13, TNMD, FOXL2, BAX, BAIAP2, RXRA, E2F5, ITGA7, MAP6, SOX2, CDH11, NR2E1, MERTK,
CXCR4, MCAM, CCL2, GATA3, FIS1, ISL1, ROCK2, MAPK1, LRP5, FLT4, GSX2, CELA1, DSP, HCCS, CACNA1F, TSLIG2, RO60, NFE2L1, LHX9, RAB8A, PDGFC, MAP3K1, RIPPLY1, PANK2, FGF10,
ZIC1, LRIG1, GSK3B, SLIT1, HEYL, EPHA7, TLE2, DDR1, ANK3, FGF3, TP73, OSR2, EGFR, ARHGEF2, DLL1, CSNK2B, LHX3, VHL, SP1, MYC, TCF7, APOE, TSHZ1, EPHA2, GSN,
GLI1, ESR2, ATG7, NOG, HOXD11, TCF7L2, MAN2A1, NRAS, MAPK3, BMP4, DOCK7, NDEL1, CD44, CTNND2, GMNN, NOTCH1, BCL2L11, TEK, ADAM8, EFNB2, TNNT2, ATOH1, CUL3, RASIP1, COQ7,
FBXO45, AXIN1, STMN1, COL2A1, FREM2, ESRRB, NFATC1, CCKAR, IGF2, MYO6, DLC1, COL11A1, XIRP2, GBA1, WNT4, ZFPM1, CABP4, WWOX, CHRNB2, JAG1, GP1BA, PRKD2, FSCN2, SSBP3, KLHL10,
FLT1, TCAP, FGF9, TULP3, TEAD2, KDF1, RBFOX2, DCDC2, ANKRD11, ACTR3, PCDH8, HPN, TNFSF11, FZD7, MAEL, PAX4, STK11, TNN, TFAP2A, FOXE1, PKP2, NEFL, SALL1, MACIR, ABL1,
UCHL5, TBX6, NPTX1, IL10, PML, HOXB2, FOXO3, BHLHE22, NKX2-5, ALDH1A2, RNF2, PAK1, TREH, SMO, NKX2-1, DSCAM, EDN1, RSPO3, TGFB2, PTPN11, FOXI1, SLC11A2, COL5A2, TNNI1, GAS7,
SRCIN1, GNAS, IER3, ZIC3, FBN2, MAPK8IP2, CREBBP, SLITRK2, LEF1, SALL3, CST6, PTBP3, GAS1, PBX2, MAB21L2, DSCAML1, ITGB3, PKD1, IFT172, STAT6, RBP4, MYL3, CRIP1, ARL3, HHEX,
SOX17, CXCL12, HTRA1, PTPN23, IHH, STC1, FOXJ1, GPC4, WNT11, FOXE3, MBNL1, WNT6, HOXC13, SHOX2, TWSG1, ATP6AP2, FGF8, TMED2, HAND1, CNTNAP1, POU5F1, RDH10, F2R, MLXIPL, BMPR1A,
FOXD4, OTX2, KRT71, MNX1, NF2, WNT9B, FOXF2, SEMA6A, RAB23, C2CD3, DNM2, TGM3, AXL, THOC5, FGFR2, ID1, CCBE1, HES7, CSRNP1, PAX8, PHOX2B, SFRP2, TBC1D20, CHSY1, CDKN1C,
KLHL3, IGFBP5, EZH1, B9D1, ARFRP1, BBS7, ZNF281, PREX2, RFNG, FOXK1, WNT2B, BMP7, GATA4, RNLS, LBX1, BTBD3, EIF4A3, KRAS, CDH1, PRRX2, PNPT1, TWIST2, SOX6, ULK4, MEIS1,
NPNT, LZTR1, SOX4, SLIRP, CARM1, FZD5, CDON, ACVR2A, DAB2IP, PHLDA2, CCL11, TSHZ3, DEAF1, RAB1A, ZMIZ1, PDGFB, MECOM, SOX3, BAK1, FOXR2, ATP8A2, FGF7, FZD1, GBX2, PLA2G3,
GNA12, SLIT3, RPL38, NEDD8, LUZP1, ROR2, LHX8, RAB33B, FOXK2, OFD1, BCOR, NDRG4, HOXD9, CNTF, TENM3, RFLNB, HEG1, TCF15, EN1, LYVE1, LAMA1, EFNA1, BRAF, SOCS3, BBS5,
ERBB4, ALDH1A3, CA9, SERPINF2, BGLAP, WNT10A, EPB42, TMEM176B, APBB1, FGF4, ANTXR1, MYO9B, PARVA, ARTN, RNASE10, CSF1, LLGL1, SLITRK1, KLK4, WASF2, ERVW-1, ARL13B, HOXA7, EPHB4, CNP,
AGT, SIX2, CACNA1A, SPAST, NR4A3, PROX1, SLC4A7, SERPINE2, TCTN1, MKKS, HOXD13, CEP290, BMPR1B, ABL2, CDH2, CCM2, NKX3-1, SIX4, GREM2, KIDINS220, SLC40A1, KDR, HOXD8, WWTR1, DYNLT1,
PROM1, GCNT1, MINK1, WNT3A, ERRFI1, PDPN, HOXB13, GDF7, DTNBP1, MSX2, FOXA1, LIMS1, SDC2, NRG1, CCDC39, ZFAND5, BRSK1, WNK4, FZD2, POLDIP2, ATF2, NPY1R, NYAP2, CUL1, MDFI,
MIXL1, RPGRIP1L, NDP, MMP2, PEAK1, MAFB, SUPT20H, CLTCL1, ILK, DCN, DNM1L, NGF, EPHB1, HEY1, SCRIB, DGCR2, TYRO3, KLF2, MAP6D1, LIF, MYLK, MAB21L1, EYA4, NYAP1, TBX4,
KLF4, RBM15, PALB2, DLG5, MEF2A, PGF, NUMBL, PAX9, MTM1, NCKAP1, AMTN, SLITRK4, NFIC, PHACTR4, SIX6, ECE1, SMAD4, GRB2, SYK, USH1G, SGPL1, PCNT, FAT1, FGF1, SRC,
P2RX7, NGFR, FOXD1, TCF21, CHST11, AFG3L2, ADM, CHRNA9, TNC, TLE1, PDGFRA, ONECUT2, TTC21B, ESX1, NF1, RCAN3, LOXL2, SHANK1, TFAP2B, SCML1, SERP1, BIN3, FLOT1, AQP5, SPTBN2,
EPHA4, STK4, NTF3, PRDM14, TOP2B, FST, GLI2, ABI1, CDC42, VEGFC, CRISPLD2, ZNF141, NUBPL, STX2, PGR, NIPBL, FOXM1, KLK14, HOXA2, NCOA3, SMAD3, CTNNA2, LEFTY1, SOX10, PTEN,
UNC119B, AQP6, BCR, RPE65, WNT7A, FOXD4L3, FOXB1, EMX1, MYCBP2, SNX2, BCL11B, APOB, SZT2, VAMP3, PAK3, HOXD12, BMP2, USH1C, ENG, THBS1, FER, NECTIN1, ADAM15, GNAQ, MYH3,
DKK1, HSPG2, VDR, IRX5, ZEB1, CERT1, PALS1, GRSF1, EDARADD, TBX19, SIX3, SOX13, NFATC3, KDM2B, MATK, IL7R, RAB3A, FOXA3, BASP1, SOX1, CCDC40, DVL1, CFAP221, MIB1, OSR1,
IFT57, HOXD3, PTPRO, KRT18, IFT43, COL13A1, HGF, APLNR, SP5, MKS1, TIPARP, SLC12A2, FYN, TMIE, FARP1, POU4F3, SSBP1, FOXD4L5, DAG1, POU4F1, ANKRD1, YAP1, C1GALT1C1, OPA3, SOX8,
SLC8A1, FGFRL1, CSK, IGF1, CSF1R, GALNT11, PXN, SOBP, ADGRB1, PSMB10, NRARP, LAMC3, ACVR1, UGDH, SOSTDC1, NTRK1, SLC1A3, ACVRL1, ETV7, GSC, DLG4, HOXA4, ODAM, WNT1, NSD2,
CYP1B1, PLOD3, CASR, KRT13, IFT140, SHANK3, HEY2, PPP1R13L, IFT122, RAB10, TRAF6, HYAL1, MEGF8, SKI, SEMA3A, UPK3A, HRH2, DACT2, PRKX, FOXJ2, CGN, IL6, HES1, THRB, HMX3,
SCML2, RELN, BDNF, CNMD, NKX3-2, RTN4, AMOT, EGLN1, FN1, CRISPLD1, JAG2, TFAP2C, CC2D2A, FOXC2, FOXD4L6, COL1A1, TH, UBB, TSKU, ECT2, SMARCC1, FOXO1, CTNNB1, PAFAH1B1, TCF7L1,
CHRD, WEE1, HOXC11, HNRNPAB, ALS2, HES5, ARHGEF26, NR4A2, MMP20, FEM1B, ATP6V1B1, ADAMTS16, APC, RARA, MET, COL8A2, COL9A1, FGFR1, BCL2, IGF2BP2, CFL1, TGFB3, TGFB1, MYH7, IFT88,
GAMT, ZFPM2, DMRT1, COL1A2, AMIGO1, BBS2, DRD2, CRX, PAX6, FGF18, KRT35, BHLHE41, ID2, ARID5B, HPGD, MYH6, FUZ, MMP16, SART3, NDST1, KIF14, ASAP1, CITED2, MYH14, PRKRA,
PITX1, PCGF2, FGFR3, PDGFRB, ZBTB17, PLXNA4, DCX, ZSWIM6, PDGFA, APP, LST1, TGM1, SETD2, SNAI1, CHD7, GCM1, HDAC1, CFAP20, ALX4, GLI3, ID3, SALL4, SCN5A, NTF4, HPRT1,
RHOA, NRCAM, CTSH, SEC24B, GATAD2A, NPRL3, ERMN, DLL4, TP53, LIN7C, FOXP4, TCTN3, SHROOM3, COL5A1, TMEM79, SYCP2, SLITRK5, S1PR1, DLG1, SUFU, CHUK, NOTO, EDNRA, FOXS1, LDB1,
EP300, EPHB2, FAM20C, ACTC1, FOXC1, S100B, TLE5, INSIG1, NECTIN3, ZNF358, GRHL3, ZNF22, FRAS1, STAT5A, FRS2, BICD1, ANGPTL3, PTCD2, FLVCR1, RARG, MPZL2, TBX20, BTRC, FKBP1A, ACVR2B,
GDNF, TBXT, PKD2, FREM1, SOX9, TSHB, TNNC1, NOTCH4, S1PR3, KRT25, TGFBR3, ITGA6, INHBA, CYP26B1, FOXH1, GCNT3, CSNK1A1L, GDF11, MAPK8IP3, TMEM216, SSH1, DBNL, OTOP1, CDK5, BLOC1S5,
SEMA3C, FGD1, GRK1, DVL2, SLITRK3, TCTN2, LIPA, DCHS1, NAGLU, NPY2R, SPRY2, POU3F4, LY6H, CFAP410, DNAAF1, SIK3, LRIG3, LRRK2, HMX2, HOXA10, NAT8B, PSEN2, CNTN4, ABLIM1, EYA3,
TGFBR2, STRA6, TEKT3, RELA, HOXA5, NTNG1, DACT1, FOXN1, TBX10, NDUFS6, PTK7, CTNNA1, KDM6A, FLI1, RUNX2, BMP10, HIF1A, FOXD3, BRSK2, BCL6, AXIN2, SIDT2, SCMH1, CCK, DLX1,
CADM1, PLAG1, RUNX1, DAB2, EDA, CSGALNACT1, KAT6A, TNNI3, TGFB1I1, CTSZ, TGFBR1, RB1, NKX6-1, PNPLA6, EREG, KIAA0586, WNT2, SLC24A4, RUNX3, JUN, INTU, HOXC9, GSC2, MICALL2, TBCCD1,
GJA1, S100A4, SLIT2, TBX2, PARD3, AHI1, GRXCR1, HOXA9, ITGAX, RYR1, PROP1, TUFT1, LMX1B, KCNQ4, GJA5, NRP1, PACSIN2, PSPN, MYO7A, LFNG, IGF2BP3, RPL10A, VANGL2, PPP1CA, MESP1,
SP9, FHL1, ADD1, MYBPC3, RILPL2, FZD4, PDX1, DCC, NEFH, HMGA2, HOXC8, ATP7A, GFI1, TP63, COL18A1, FOXQ1, TWIST1, IFITM5, RET, TIMELESS, COL4A1, HOXD10, NECTIN2, CXCR2, MYL2,
TBCC, STIL, SERPINB5, RSPO2, WNT9A, MFN2, PLPPR4, VCL, AVIL, GJB6, EPB41L3, MYO5A, TDRD7, MYLK2, INSR, NKX2-3, DUOX2, HNF1B, FERMT3, SLITRK6, PLEKHA1, MICAL2, MYCN, CDX1, SPR,
CPE, NEUROD1, DICER1, AREG, ZBTB16, PID1, RAC1, RYR2, GRHL2, MYOCD, ARHGEF28, CSF3R, BAZ1B, TAB1, ITGB7, PLXNA1, RIPPLY2, BCL2L1, SMAD2, PHLDA3, SATB2, NEK8, LHX1, PAX3, CCM2L,
GZF1, PAX7, FRZB, GFY, DYNLL1, WNT5A, SPEF2, NR2F2, HAS2, LOXL3, HLX, LY6E, LIG1, RARB, FAT4, HOXB6, ACD, EVL, PAX1, SYF2, LNPK, TPM1, HOXA6, SOX18, IL7,
TPD52, EPHA1, APLP1, CRYGS, SAV1, TBX18, TMEM106B, SHROOM4, KRT17, RING1, GREM1, DKK3, WDR48, AQP3, NEUROG1, GATA6, FZD6, DLX3, WDR19, LAMC1, TMEM107, EPHB3, WNT7B, SIX1, TBX15,
LAMA5, WDPCP, EGF, DLX5, ATL1, SPTBN4, CRABP2, NES, HOXB3, SHH, CLDN3, SPINT1, SEMA5A, OVOL2, TRNP1, BCAR3, FOXA2, FLNA, GNPAT, HOXB1, MAPK14, PLXNB1, KRT16, KLF7, FOXP3,
HOXA11, ADCY1, TBX5, WT1, NR3C1, FBXW4, PLXND1, PERP, SHROOM2, SDC1, NTNG2, RFX4, B4GALT1, TENM4, SCFD1, CHRNA10, ITGAV, SLC6A4, IDUA, CELSR2, HOXA13, RACK1, RBPJ, SUPV3L1, MYF5,
DCLK1, CTSV, STK40, CLIC4, IGF1R, FOXB2, WNT3, PTCH1, FOXR1, LGR4, GATA2, GLG1, GAA, GDF5, KIRREL3, TTN, LHX4, EVX2, SEMA3E, GPC3, HDAC2, STRADB, TMEM67, SMAD7, RAB3GAP1,
EPB41L5, HIPK1, DHRS3, ALX1, CYP7B1, SNAI2, ESR1

Link: http://amigo.geneontology.org/amigo/term/GO:0009653
